Organism: Homo sapiens
Source: miEAA, GO Annotations indirect mature

microRNAs (851):
hsa-let-7a-5p, hsa-let-7b-5p, hsa-let-7c-5p, hsa-miR-1-3p, hsa-miR-100-3p, hsa-miR-100-5p, hsa-miR-101-3p, hsa-miR-103a-3p, hsa-miR-106a-3p, hsa-miR-106a-5p, hsa-miR-106b-5p, hsa-miR-107, hsa-miR-10a-5p, hsa-miR-1180-3p, hsa-miR-1180-5p, hsa-miR-1182, hsa-miR-1185-5p, hsa-miR-1197, hsa-miR-1206, hsa-miR-122-5p, hsa-miR-1224-3p, hsa-miR-1226-5p, hsa-miR-1229-3p, hsa-miR-122b-5p, hsa-miR-1236-5p,
hsa-miR-124-3p, hsa-miR-1245a, hsa-miR-1246, hsa-miR-1247-3p, hsa-miR-1252-5p, hsa-miR-1253, hsa-miR-125b-5p, hsa-miR-1260a, hsa-miR-1260b, hsa-miR-1261, hsa-miR-1262, hsa-miR-1266-5p, hsa-miR-1267, hsa-miR-1271-3p, hsa-miR-1273h-5p, hsa-miR-1276, hsa-miR-1277-5p, hsa-miR-1278, hsa-miR-1279, hsa-miR-1283, hsa-miR-1285-3p, hsa-miR-1287-5p, hsa-miR-129-1-3p, hsa-miR-129-2-3p, hsa-miR-1294,
hsa-miR-1296-5p, hsa-miR-1297, hsa-miR-1298-3p, hsa-miR-1298-5p, hsa-miR-1303, hsa-miR-1304-3p, hsa-miR-1304-5p, hsa-miR-1306-5p, hsa-miR-1307-3p, hsa-miR-130a-3p, hsa-miR-130b-3p, hsa-miR-1321, hsa-miR-1324, hsa-miR-134-5p, hsa-miR-1343-3p, hsa-miR-137-3p, hsa-miR-139-5p, hsa-miR-140-5p, hsa-miR-141-3p, hsa-miR-142-5p, hsa-miR-143-5p, hsa-miR-144-3p, hsa-miR-149-3p, hsa-miR-149-5p, hsa-miR-150-5p,
hsa-miR-151a-3p, hsa-miR-153-3p, hsa-miR-153-5p, hsa-miR-1538, hsa-miR-1587, hsa-miR-15a-5p, hsa-miR-15b-3p, hsa-miR-15b-5p, hsa-miR-16-5p, hsa-miR-17-3p, hsa-miR-17-5p, hsa-miR-181a-5p, hsa-miR-181b-5p, hsa-miR-1827, hsa-miR-185-5p, hsa-miR-186-3p, hsa-miR-186-5p, hsa-miR-188-5p, hsa-miR-18a-3p, hsa-miR-18a-5p, hsa-miR-1908-5p, hsa-miR-190a-3p, hsa-miR-190a-5p, hsa-miR-190b-5p, hsa-miR-191-3p,
hsa-miR-1910-3p, hsa-miR-1910-5p, hsa-miR-1914-3p, hsa-miR-1914-5p, hsa-miR-1915-5p, hsa-miR-192-3p, hsa-miR-192-5p, hsa-miR-193a-3p, hsa-miR-193b-3p, hsa-miR-194-3p, hsa-miR-195-5p, hsa-miR-196a-5p, hsa-miR-196b-5p, hsa-miR-197-3p, hsa-miR-1976, hsa-miR-199a-3p, hsa-miR-199a-5p, hsa-miR-19a-3p, hsa-miR-19a-5p, hsa-miR-19b-1-5p, hsa-miR-19b-2-5p, hsa-miR-19b-3p, hsa-miR-200a-3p, hsa-miR-200c-3p, hsa-miR-203b-3p,
hsa-miR-203b-5p, hsa-miR-204-5p, hsa-miR-205-5p, hsa-miR-2052, hsa-miR-208a-3p, hsa-miR-20a-5p, hsa-miR-20b-3p, hsa-miR-20b-5p, hsa-miR-21-3p, hsa-miR-21-5p, hsa-miR-211-5p, hsa-miR-2114-5p, hsa-miR-2115-5p, hsa-miR-214-3p, hsa-miR-214-5p, hsa-miR-215-5p, hsa-miR-216a-5p, hsa-miR-216b-3p, hsa-miR-216b-5p, hsa-miR-219a-1-3p, hsa-miR-219b-3p, hsa-miR-224-5p, hsa-miR-23a-3p, hsa-miR-23a-5p, hsa-miR-23b-3p,
hsa-miR-23b-5p, hsa-miR-24-3p, hsa-miR-2467-3p, hsa-miR-25-3p, hsa-miR-25-5p, hsa-miR-2682-3p, hsa-miR-26a-5p, hsa-miR-26b-5p, hsa-miR-27a-3p, hsa-miR-27b-3p, hsa-miR-27b-5p, hsa-miR-28-5p, hsa-miR-2861, hsa-miR-298, hsa-miR-299-3p, hsa-miR-301a-3p, hsa-miR-301b-3p, hsa-miR-302a-3p, hsa-miR-302b-3p, hsa-miR-302c-3p, hsa-miR-302c-5p, hsa-miR-302d-3p, hsa-miR-302e, hsa-miR-302f, hsa-miR-3064-3p,
hsa-miR-3074-5p, hsa-miR-30a-5p, hsa-miR-30b-3p, hsa-miR-30b-5p, hsa-miR-30c-1-3p, hsa-miR-30c-2-3p, hsa-miR-30c-5p, hsa-miR-30d-5p, hsa-miR-30e-5p, hsa-miR-31-5p, hsa-miR-3116, hsa-miR-3118, hsa-miR-3122, hsa-miR-3123, hsa-miR-3126-3p, hsa-miR-3126-5p, hsa-miR-3130-5p, hsa-miR-3133, hsa-miR-3135a, hsa-miR-3135b, hsa-miR-3136-5p, hsa-miR-3139, hsa-miR-3143, hsa-miR-3148, hsa-miR-3157-5p,
hsa-miR-3160-3p, hsa-miR-3163, hsa-miR-3174, hsa-miR-3175, hsa-miR-3176, hsa-miR-3178, hsa-miR-3179, hsa-miR-3180-5p, hsa-miR-3184-5p, hsa-miR-3185, hsa-miR-3187-5p, hsa-miR-3189-3p, hsa-miR-3189-5p, hsa-miR-3190-3p, hsa-miR-3190-5p, hsa-miR-3191-5p, hsa-miR-3199, hsa-miR-32-3p, hsa-miR-32-5p, hsa-miR-3202, hsa-miR-320a-3p, hsa-miR-320e, hsa-miR-323b-3p, hsa-miR-324-3p, hsa-miR-324-5p,
hsa-miR-326, hsa-miR-328-3p, hsa-miR-329-3p, hsa-miR-330-3p, hsa-miR-330-5p, hsa-miR-331-3p, hsa-miR-331-5p, hsa-miR-335-3p, hsa-miR-335-5p, hsa-miR-338-5p, hsa-miR-339-5p, hsa-miR-33a-3p, hsa-miR-340-3p, hsa-miR-340-5p, hsa-miR-342-3p, hsa-miR-346, hsa-miR-34a-5p, hsa-miR-34b-3p, hsa-miR-3605-5p, hsa-miR-3606-5p, hsa-miR-3609, hsa-miR-361-5p, hsa-miR-3611, hsa-miR-3612, hsa-miR-3613-3p,
hsa-miR-3613-5p, hsa-miR-3614-5p, hsa-miR-3616-5p, hsa-miR-3617-3p, hsa-miR-3619-5p, hsa-miR-362-3p, hsa-miR-3620-5p, hsa-miR-3622b-5p, hsa-miR-363-3p, hsa-miR-363-5p, hsa-miR-3648, hsa-miR-3652, hsa-miR-3658, hsa-miR-365a-5p, hsa-miR-365b-5p, hsa-miR-3663-5p, hsa-miR-3664-3p, hsa-miR-3666, hsa-miR-367-3p, hsa-miR-367-5p, hsa-miR-3672, hsa-miR-3675-3p, hsa-miR-3677-5p, hsa-miR-3679-5p, hsa-miR-3680-3p,
hsa-miR-3689a-3p, hsa-miR-3689a-5p, hsa-miR-3689b-3p, hsa-miR-3689b-5p, hsa-miR-3689c, hsa-miR-3689d, hsa-miR-3689e, hsa-miR-3689f, hsa-miR-3714, hsa-miR-372-3p, hsa-miR-373-3p, hsa-miR-374b-5p, hsa-miR-375-3p, hsa-miR-377-5p, hsa-miR-383-3p, hsa-miR-383-5p, hsa-miR-3913-5p, hsa-miR-3915, hsa-miR-3919, hsa-miR-3921, hsa-miR-3922-3p, hsa-miR-3924, hsa-miR-3926, hsa-miR-3927-3p, hsa-miR-3928-3p,
hsa-miR-3929, hsa-miR-3938, hsa-miR-3940-5p, hsa-miR-3941, hsa-miR-3943, hsa-miR-3944-5p, hsa-miR-3945, hsa-miR-409-3p, hsa-miR-410-3p, hsa-miR-411-5p, hsa-miR-421, hsa-miR-423-5p, hsa-miR-424-5p, hsa-miR-425-5p, hsa-miR-4252, hsa-miR-4253, hsa-miR-4257, hsa-miR-4258, hsa-miR-4264, hsa-miR-4266, hsa-miR-4270, hsa-miR-4271, hsa-miR-4279, hsa-miR-4284, hsa-miR-4287,
hsa-miR-4291, hsa-miR-4295, hsa-miR-4302, hsa-miR-4306, hsa-miR-4307, hsa-miR-431-5p, hsa-miR-4310, hsa-miR-4311, hsa-miR-4316, hsa-miR-4318, hsa-miR-4325, hsa-miR-4422, hsa-miR-4423-5p, hsa-miR-4426, hsa-miR-4430, hsa-miR-4433a-3p, hsa-miR-4434, hsa-miR-4438, hsa-miR-4439, hsa-miR-4441, hsa-miR-4443, hsa-miR-4446-5p, hsa-miR-4455, hsa-miR-4460, hsa-miR-4465,
hsa-miR-4469, hsa-miR-4474-3p, hsa-miR-4477a, hsa-miR-4478, hsa-miR-448, hsa-miR-4480, hsa-miR-4482-5p, hsa-miR-4484, hsa-miR-4486, hsa-miR-4487, hsa-miR-4491, hsa-miR-4492, hsa-miR-4493, hsa-miR-4498, hsa-miR-4505, hsa-miR-4507, hsa-miR-4508, hsa-miR-450a-1-3p, hsa-miR-4510, hsa-miR-4511, hsa-miR-4513, hsa-miR-4514, hsa-miR-4516, hsa-miR-4518, hsa-miR-4519,
hsa-miR-452-5p, hsa-miR-4522, hsa-miR-4524a-3p, hsa-miR-4524b-3p, hsa-miR-4531, hsa-miR-4534, hsa-miR-4537, hsa-miR-454-3p, hsa-miR-455-3p, hsa-miR-4638-5p, hsa-miR-4640-3p, hsa-miR-4640-5p, hsa-miR-4642, hsa-miR-4643, hsa-miR-4644, hsa-miR-4645-5p, hsa-miR-4647, hsa-miR-4649-3p, hsa-miR-4650-3p, hsa-miR-4653-3p, hsa-miR-4653-5p, hsa-miR-4656, hsa-miR-4657, hsa-miR-466, hsa-miR-4662a-5p,
hsa-miR-4662b, hsa-miR-4668-5p, hsa-miR-4673, hsa-miR-4675, hsa-miR-4676-3p, hsa-miR-4676-5p, hsa-miR-4684-5p, hsa-miR-4685-3p, hsa-miR-4688, hsa-miR-4692, hsa-miR-4694-3p, hsa-miR-4695-5p, hsa-miR-4701-3p, hsa-miR-4707-3p, hsa-miR-4708-5p, hsa-miR-4713-5p, hsa-miR-4715-3p, hsa-miR-4716-3p, hsa-miR-4719, hsa-miR-4722-3p, hsa-miR-4722-5p, hsa-miR-4723-5p, hsa-miR-4724-5p, hsa-miR-4725-3p, hsa-miR-4726-5p,
hsa-miR-4727-3p, hsa-miR-4728-5p, hsa-miR-4729, hsa-miR-4731-5p, hsa-miR-4733-3p, hsa-miR-4738-3p, hsa-miR-4739, hsa-miR-4740-3p, hsa-miR-4741, hsa-miR-4745-3p, hsa-miR-4747-3p, hsa-miR-4747-5p, hsa-miR-4749-3p, hsa-miR-4750-3p, hsa-miR-4755-3p, hsa-miR-4755-5p, hsa-miR-4756-5p, hsa-miR-4758-3p, hsa-miR-4760-3p, hsa-miR-4763-5p, hsa-miR-4765, hsa-miR-4768-3p, hsa-miR-4771, hsa-miR-4772-3p, hsa-miR-4773,
hsa-miR-4775, hsa-miR-4776-3p, hsa-miR-4777-5p, hsa-miR-4779, hsa-miR-4780, hsa-miR-4783-5p, hsa-miR-4786-3p, hsa-miR-4789-3p, hsa-miR-4789-5p, hsa-miR-4793-3p, hsa-miR-4795-5p, hsa-miR-4796-3p, hsa-miR-4797-3p, hsa-miR-4802-5p, hsa-miR-4803, hsa-miR-483-3p, hsa-miR-483-5p, hsa-miR-484, hsa-miR-485-5p, hsa-miR-486-3p, hsa-miR-488-3p, hsa-miR-491-5p, hsa-miR-495-3p, hsa-miR-495-5p, hsa-miR-497-5p,
hsa-miR-498-5p, hsa-miR-499b-5p, hsa-miR-5001-5p, hsa-miR-5002-5p, hsa-miR-5006-3p, hsa-miR-5008-5p, hsa-miR-500a-3p, hsa-miR-500a-5p, hsa-miR-500b-3p, hsa-miR-5011-5p, hsa-miR-504-3p, hsa-miR-505-3p, hsa-miR-506-3p, hsa-miR-508-5p, hsa-miR-5088-3p, hsa-miR-5089-3p, hsa-miR-5089-5p, hsa-miR-510-3p, hsa-miR-510-5p, hsa-miR-512-3p, hsa-miR-512-5p, hsa-miR-513a-5p, hsa-miR-513b-5p, hsa-miR-516a-3p, hsa-miR-516b-3p,
hsa-miR-517-5p, hsa-miR-5189-3p, hsa-miR-5189-5p, hsa-miR-518c-5p, hsa-miR-518d-5p, hsa-miR-518e-5p, hsa-miR-518f-5p, hsa-miR-5190, hsa-miR-5193, hsa-miR-5194, hsa-miR-5196-5p, hsa-miR-5197-3p, hsa-miR-519a-3p, hsa-miR-519a-5p, hsa-miR-519b-3p, hsa-miR-519b-5p, hsa-miR-519c-3p, hsa-miR-519c-5p, hsa-miR-519d-3p, hsa-miR-520a-3p, hsa-miR-520a-5p, hsa-miR-520b-3p, hsa-miR-520c-3p, hsa-miR-520c-5p, hsa-miR-520d-3p,
hsa-miR-520d-5p, hsa-miR-520e-3p, hsa-miR-520g-3p, hsa-miR-520h, hsa-miR-522-5p, hsa-miR-523-5p, hsa-miR-524-5p, hsa-miR-525-5p, hsa-miR-526a-5p, hsa-miR-526b-3p, hsa-miR-526b-5p, hsa-miR-532-3p, hsa-miR-542-3p, hsa-miR-543, hsa-miR-545-5p, hsa-miR-548a-3p, hsa-miR-548aa, hsa-miR-548ah-5p, hsa-miR-548an, hsa-miR-548ao-5p, hsa-miR-548ap-3p, hsa-miR-548ar-3p, hsa-miR-548as-3p, hsa-miR-548at-3p, hsa-miR-548at-5p,
hsa-miR-548av-5p, hsa-miR-548ax, hsa-miR-548ay-3p, hsa-miR-548az-3p, hsa-miR-548az-5p, hsa-miR-548c-3p, hsa-miR-548e-3p, hsa-miR-548e-5p, hsa-miR-548f-3p, hsa-miR-548k, hsa-miR-548n, hsa-miR-548s, hsa-miR-548t-3p, hsa-miR-548t-5p, hsa-miR-548v, hsa-miR-550a-3-5p, hsa-miR-550a-5p, hsa-miR-550b-2-5p, hsa-miR-551b-5p, hsa-miR-555, hsa-miR-5571-5p, hsa-miR-5579-5p, hsa-miR-558, hsa-miR-5580-3p, hsa-miR-5582-3p,
hsa-miR-5584-5p, hsa-miR-5585-3p, hsa-miR-5585-5p, hsa-miR-5588-3p, hsa-miR-5589-3p, hsa-miR-5589-5p, hsa-miR-5590-3p, hsa-miR-5591-3p, hsa-miR-562, hsa-miR-564, hsa-miR-567, hsa-miR-568, hsa-miR-5680, hsa-miR-5684, hsa-miR-5688, hsa-miR-5689, hsa-miR-5690, hsa-miR-5692a, hsa-miR-5692b, hsa-miR-5692c, hsa-miR-5693, hsa-miR-5694, hsa-miR-5696, hsa-miR-5697, hsa-miR-5698,
hsa-miR-5699-5p, hsa-miR-570-3p, hsa-miR-5703, hsa-miR-572, hsa-miR-573, hsa-miR-575, hsa-miR-5787, hsa-miR-579-3p, hsa-miR-583, hsa-miR-589-5p, hsa-miR-590-3p, hsa-miR-595, hsa-miR-596, hsa-miR-603, hsa-miR-605-5p, hsa-miR-6072, hsa-miR-6076, hsa-miR-6077, hsa-miR-6079, hsa-miR-6086, hsa-miR-6089, hsa-miR-609, hsa-miR-612, hsa-miR-6124, hsa-miR-6126,
hsa-miR-6127, hsa-miR-6129, hsa-miR-6130, hsa-miR-6133, hsa-miR-6134, hsa-miR-615-3p, hsa-miR-616-3p, hsa-miR-619-5p, hsa-miR-623, hsa-miR-627-3p, hsa-miR-629-3p, hsa-miR-642a-5p, hsa-miR-647, hsa-miR-6499-3p, hsa-miR-650, hsa-miR-6500-3p, hsa-miR-6501-5p, hsa-miR-6506-5p, hsa-miR-6507-3p, hsa-miR-6507-5p, hsa-miR-6508-3p, hsa-miR-6508-5p, hsa-miR-6509-5p, hsa-miR-651-3p, hsa-miR-6511a-3p,
hsa-miR-6511a-5p, hsa-miR-6511b-3p, hsa-miR-6511b-5p, hsa-miR-6512-3p, hsa-miR-6513-5p, hsa-miR-6514-3p, hsa-miR-6516-5p, hsa-miR-655-5p, hsa-miR-658, hsa-miR-659-3p, hsa-miR-660-3p, hsa-miR-660-5p, hsa-miR-661, hsa-miR-663a, hsa-miR-663b, hsa-miR-664a-3p, hsa-miR-664b-3p, hsa-miR-665, hsa-miR-668-3p, hsa-miR-670-5p, hsa-miR-671-5p, hsa-miR-6715b-3p, hsa-miR-6716-5p, hsa-miR-6718-5p, hsa-miR-6720-5p,
hsa-miR-6727-3p, hsa-miR-6731-5p, hsa-miR-6734-5p, hsa-miR-6736-5p, hsa-miR-6738-5p, hsa-miR-6739-3p, hsa-miR-6741-3p, hsa-miR-6742-3p, hsa-miR-6743-3p, hsa-miR-6743-5p, hsa-miR-6745, hsa-miR-6746-5p, hsa-miR-6747-3p, hsa-miR-6749-3p, hsa-miR-6749-5p, hsa-miR-6752-3p, hsa-miR-6753-5p, hsa-miR-6754-5p, hsa-miR-6758-5p, hsa-miR-6759-3p, hsa-miR-6760-5p, hsa-miR-6764-3p, hsa-miR-6768-3p, hsa-miR-6769a-5p, hsa-miR-6769b-5p,
hsa-miR-6771-3p, hsa-miR-6771-5p, hsa-miR-6772-5p, hsa-miR-6773-3p, hsa-miR-6776-5p, hsa-miR-6777-5p, hsa-miR-6778-3p, hsa-miR-6779-5p, hsa-miR-6780a-5p, hsa-miR-6780b-3p, hsa-miR-6780b-5p, hsa-miR-6781-3p, hsa-miR-6783-3p, hsa-miR-6783-5p, hsa-miR-6784-3p, hsa-miR-6785-5p, hsa-miR-6787-5p, hsa-miR-6788-5p, hsa-miR-6791-3p, hsa-miR-6792-5p, hsa-miR-6793-3p, hsa-miR-6794-5p, hsa-miR-6795-3p, hsa-miR-6797-3p, hsa-miR-6799-5p,
hsa-miR-6800-5p, hsa-miR-6802-3p, hsa-miR-6804-3p, hsa-miR-6807-5p, hsa-miR-6808-5p, hsa-miR-6811-3p, hsa-miR-6811-5p, hsa-miR-6812-3p, hsa-miR-6815-3p, hsa-miR-6820-5p, hsa-miR-6824-3p, hsa-miR-6827-3p, hsa-miR-6828-5p, hsa-miR-6829-3p, hsa-miR-6829-5p, hsa-miR-6831-3p, hsa-miR-6831-5p, hsa-miR-6833-5p, hsa-miR-6834-5p, hsa-miR-6835-3p, hsa-miR-6838-3p, hsa-miR-6838-5p, hsa-miR-6839-3p, hsa-miR-6840-3p, hsa-miR-6842-3p,
hsa-miR-6844, hsa-miR-6847-3p, hsa-miR-6849-3p, hsa-miR-6851-5p, hsa-miR-6852-5p, hsa-miR-6853-3p, hsa-miR-6855-3p, hsa-miR-6856-5p, hsa-miR-6857-3p, hsa-miR-6858-3p, hsa-miR-6860, hsa-miR-6861-5p, hsa-miR-6862-3p, hsa-miR-6862-5p, hsa-miR-6864-3p, hsa-miR-6864-5p, hsa-miR-6866-3p, hsa-miR-6866-5p, hsa-miR-6867-3p, hsa-miR-6870-5p, hsa-miR-6873-5p, hsa-miR-6875-5p, hsa-miR-6878-5p, hsa-miR-6880-5p, hsa-miR-6881-5p,
hsa-miR-6883-5p, hsa-miR-6884-5p, hsa-miR-6889-3p, hsa-miR-6889-5p, hsa-miR-6890-3p, hsa-miR-6891-3p, hsa-miR-6893-5p, hsa-miR-7-5p, hsa-miR-708-5p, hsa-miR-7106-5p, hsa-miR-7109-3p, hsa-miR-7111-5p, hsa-miR-7112-5p, hsa-miR-7113-3p, hsa-miR-7113-5p, hsa-miR-7114-3p, hsa-miR-7114-5p, hsa-miR-7151-3p, hsa-miR-7152-3p, hsa-miR-7154-3p, hsa-miR-7156-3p, hsa-miR-7157-5p, hsa-miR-7158-3p, hsa-miR-7160-5p, hsa-miR-7162-3p,
hsa-miR-7162-5p, hsa-miR-744-3p, hsa-miR-744-5p, hsa-miR-7515, hsa-miR-761, hsa-miR-762, hsa-miR-766-3p, hsa-miR-766-5p, hsa-miR-767-5p, hsa-miR-7703, hsa-miR-7705, hsa-miR-7844-5p, hsa-miR-7847-3p, hsa-miR-7977, hsa-miR-8052, hsa-miR-8054, hsa-miR-8055, hsa-miR-8060, hsa-miR-8062, hsa-miR-8067, hsa-miR-8076, hsa-miR-8079, hsa-miR-8080, hsa-miR-8082, hsa-miR-8084,
hsa-miR-8085, hsa-miR-8485, hsa-miR-877-3p, hsa-miR-877-5p, hsa-miR-887-5p, hsa-miR-889-3p, hsa-miR-890, hsa-miR-892b, hsa-miR-892c-3p, hsa-miR-9-5p, hsa-miR-921, hsa-miR-922, hsa-miR-92a-1-5p, hsa-miR-92a-3p, hsa-miR-92b-3p, hsa-miR-93-5p, hsa-miR-935, hsa-miR-939-3p, hsa-miR-940, hsa-miR-943, hsa-miR-95-5p, hsa-miR-9500, hsa-miR-96-3p, hsa-miR-96-5p, hsa-miR-98-5p,
hsa-miR-99a-5p

microRNA set: positive regulation of transcription initiation by RNA polymerase II (GO:0060261)
